Organism: Homo sapiens
Source: Enrichr library Jensen COMPARTMENTS
Set type: proteins located in a subcellular compartment
Resource: http://compartments.jensenlab.org/

Genes (63):
- PAK1 (p21 (RAC1) activated kinase 1)
- CCL1 (C-C motif chemokine ligand 1)
- CDK2 (cyclin dependent kinase 2)
- ESCO1 (establishment of sister chromatid cohesion N-acetyltransferase 1)
- SLC17A5 (solute carrier family 17 member 5)
- NIPBL (NIPBL cohesin loading factor)
- TICRR (TOPBP1 interacting checkpoint and replication regulator)
- NT5C (5', 3'-nucleotidase, cytosolic)
- DBF4B (DBF4B-CDC7 kinase regulatory subunit)
- MCM4 (minichromosome maintenance complex component 4)
- REV3L (REV3 like, DNA directed polymerase zeta catalytic subunit)
- REV1 (REV1 DNA directed polymerase)
- MCM10 (minichromosome maintenance 10 replication initiation factor)
- CLSPN (claspin)
- CCDC88A (coiled-coil and HOOK domain protein 88A)
- CHEK1 (checkpoint kinase 1)
- APCDD1 (APC down-regulated 1)
- PPARGC1B (PPARG coactivator 1 beta)
- POLN (DNA polymerase nu)
- PGK1 (phosphoglycerate kinase 1)
- AP2B1 (adaptor related protein complex 2 subunit beta 1)
- TIMELESS (timeless circadian regulator)
- IL12A (interleukin 12A)
- EN1 (engrailed homeobox 1)
- CDC5L (cell division cycle 5 like)
- RAD18 (RAD18 E3 ubiquitin protein ligase)
- CDC6 (cell division cycle 6)
- NR0B1 (nuclear receptor subfamily 0 group B member 1)
- POLH (DNA polymerase eta)
- DLX5 (distal-less homeobox 5)
- DKK4 (dickkopf Wnt signaling pathway inhibitor 4)
- HM13 (histocompatibility minor 13)
- ADGRL4 (adhesion G protein-coupled receptor L4)
- RPGRIP1L (RPGRIP1 like)
- RAD51D (RAD51 paralog D)
- CDC45 (cell division cycle 45)
- TFF3 (trefoil factor 3)
- CCT6B (chaperonin containing TCP1 subunit 6B)
- CDK1 (cyclin dependent kinase 1)
- ATR (ATR checkpoint kinase)
- CDC7 (cell division cycle 7)
- CHEK2 (checkpoint kinase 2)
- MCM2 (minichromosome maintenance complex component 2)
- ATXN3 (ataxin 3)
- MCM3 (minichromosome maintenance complex component 3)
- VASH2 (vasohibin 2)
- LIG3 (DNA ligase 3)
- OMD (osteomodulin)
- CDT1 (chromatin licensing and DNA replication factor 1)
- MAU2 (MAU2 sister chromatid cohesion factor)
- MCMBP (minichromosome maintenance complex binding protein)
- MAT2A (methionine adenosyltransferase 2A)
- TNXB (tenascin XB)
- PDE8B (phosphodiesterase 8B)
- HERPUD1 (homocysteine inducible ER protein with ubiquitin like domain 1)
- DBF4 (DBF4-CDC7 kinase regulatory subunit)
- WDHD1 (WD repeat and HMG-box DNA binding protein 1)
- MCM6 (minichromosome maintenance complex component 6)
- FOXL2 (forkhead box L2)
- MCM7 (minichromosome maintenance complex component 7)
- OPTN (optineurin)
- PAK4 (p21 (RAC1) activated kinase 4)
- MCM5 (minichromosome maintenance complex component 5)

Gene list: Dbf4-dependent protein kinase complex
